# GRM5-AS1

Organism: Homo sapiens
Source: Enrichr library lncHUB lncRNA Co-Expression
Set type: genes whose expression correlates most with the named gene across public RNA-seq samples
Resource: https://amp.pharm.mssm.edu/lnchub/

Genes (100):
- TTC9B (tetratricopeptide repeat domain 9B)
- SLC1A2 (solute carrier family 1 member 2)
- PHF24 (PHD finger protein 24)
- ELMOD1 (ELMO domain containing 1)
- PRRT2 (proline rich transmembrane protein 2)
- NAP1L3 (nucleosome assembly protein 1 like 3)
- PDZD4 (PDZ domain containing 4)
- GRM5 (glutamate metabotropic receptor 5)
- RAB3A (RAB3A, member RAS oncogene family)
- CHN1 (chimerin 1)
- CREG2 (cellular repressor of E1A stimulated genes 2)
- CACNG8 (calcium voltage-gated channel auxiliary subunit gamma 8)
- TMEM151B (transmembrane protein 151B)
- PACSIN1 (protein kinase C and casein kinase substrate in neurons 1)
- FBXL16 (F-box and leucine rich repeat protein 16)
- HTR5A (5-hydroxytryptamine receptor 5A)
- RTN1 (reticulon 1)
- SNCB (synuclein beta)
- KIF3C (kinesin family member 3C)
- PNMA2 (PNMA family member 2)
- JPH3 (junctophilin 3)
- SNAP25 (synaptosome associated protein 25)
- SHC3 (SHC adaptor protein 3)
- HTR2A (5-hydroxytryptamine receptor 2A)
- PHYHIP (phytanoyl-CoA 2-hydroxylase interacting protein)
- SLC17A7 (solute carrier family 17 member 7)
- STX1B (syntaxin 1B)
- SEPTIN3 (septin 3)
- GABRA4 (gamma-aminobutyric acid type A receptor subunit alpha4)
- ATP6V1G2 (ATPase H+ transporting V1 subunit G2)
- HPCAL4 (hippocalcin like 4)
- MMD2 (monocyte to macrophage differentiation associated 2)
- KIF5A (kinesin family member 5A)
- CYP46A1 (cytochrome P450 family 46 subfamily A member 1)
- RAB6B (RAB6B, member RAS oncogene family)
- VXN (vexin)
- KIF3A (kinesin family member 3A)
- SMIM43 (small integral membrane protein 43)
- SYN2 (synapsin II)
- NAPB (NSF attachment protein beta)
- RBFOX1 (RNA binding fox-1 homolog 1)
- KIAA0513 (KIAA0513)
- BRINP1 (BMP/retinoic acid inducible neural specific 1)
- SCN8A (sodium voltage-gated channel alpha subunit 8)
- NPTXR (neuronal pentraxin receptor)
- LRRTM3 (leucine rich repeat transmembrane neuronal 3)
- MAP1A (microtubule associated protein 1A)
- ERC2 (ELKS/RAB6-interacting/CAST family member 2)
- CAMKV (CaM kinase like vesicle associated)
- OPCML (opioid binding protein/cell adhesion molecule like)
- DLG4 (discs large MAGUK scaffold protein 4)
- SLC6A1 (solute carrier family 6 member 1)
- CELF5 (CUGBP Elav-like family member 5)
- RGS7BP (regulator of G protein signaling 7 binding protein)
- SYNJ1 (synaptojanin 1)
- KCNJ9 (potassium inwardly rectifying channel subfamily J member 9)
- CAMK2A (calcium/calmodulin dependent protein kinase II alpha)
- APBB1 (amyloid beta precursor protein binding family B member 1)
- ANKS1B (ankyrin repeat and sterile alpha motif domain containing 1B)
- MAP2 (microtubule associated protein 2)
- SYT16 (synaptotagmin 16)
- DNM1 (dynamin 1)
- NRSN1 (neurensin 1)
- SULT4A1 (sulfotransferase family 4A member 1)
- KIF5C (kinesin family member 5C)
- TAFA1 (TAFA chemokine like family member 1)
- SCN2A (sodium voltage-gated channel alpha subunit 2)
- KCNV1 (potassium voltage-gated channel modifier subfamily V member 1)
- TPPP (tubulin polymerization promoting protein)
- GRIN1 (glutamate ionotropic receptor NMDA type subunit 1)
- DDN (dendrin)
- BSN (bassoon presynaptic cytomatrix protein)
- PTPN5 (protein tyrosine phosphatase non-receptor type 5)
- ADGRB3 (adhesion G protein-coupled receptor B3)
- SYN1 (synapsin I)
- RTN3 (reticulon 3)
- DNAJC6 (DnaJ heat shock protein family (Hsp40) member C6)
- SH3GL2 (SH3 domain containing GRB2 like 2, endophilin A1)
- NRGN (neurogranin)
- UNC13A (unc-13 homolog A)
- DLGAP1 (DLG associated protein 1)
- SNAP91 (synaptosome associated protein 91)
- SLC4A10 (solute carrier family 4 member 10)
- PRKAR1B (protein kinase cAMP-dependent type I regulatory subunit beta)
- MAGEE1 (MAGE family member E1)
- VSNL1 (visinin like 1)
- SVOP (SV2 related protein)
- NCDN (neurochondrin)
- KCNC1 (potassium voltage-gated channel subfamily C member 1)
- SLC12A5 (solute carrier family 12 member 5)
- SLC6A7 (solute carrier family 6 member 7)
- MYT1L (myelin transcription factor 1 like)
- PNMA8C (PNMA family member 8C)
- NRXN1 (neurexin 1)
- SCN2B (sodium voltage-gated channel beta subunit 2)
- KCNA2 (potassium voltage-gated channel subfamily A member 2)
- NRXN2 (neurexin 2)
- HRH3 (histamine receptor H3)
- GRIN2B (glutamate ionotropic receptor NMDA type subunit 2B)
- TMOD2 (tropomodulin 2)
